SIX5 (SIX homeobox 5) (part 1 of 3)
Homo sapiens, TFLink, small- and large-scale evidence

Targets (8682):
ADAR, GTF2H2C, PTPN4, CXorf58, ZNF485, TAF11, RBPJ, SAAL1, ADAMTS6, MAGI1, CDC26, UBE2O, MPV17L2, ZNF425, MCM4, RBX1, DROSHA, RASAL2, ADSS2, DYRK3, TTC19, SS18L1, UQCRB, SOX13, SNRPF,
UQCRH, HELB, YIPF6, RNH1, SLC35H1, LCP1, PHRF1, KIFC2, NUDT6, TMEM256, ZNF281, SAXO2, ANKRD11, NRBF2, DCTD, GNL3, ATF4, PACC1, SNRNP40, WASHC5, DHRS3, MED16, USP35, PPP1CB, NOL11,
ILF3, NCBP3, DCTN6, NDUFA7, DNMT3A, BAG6, TMBIM4, MRPL50, PCLO, GMPPB, UBA52, TUBA1C, UBE4A, IRF6, SMPD2, HOMER3, PRDM4, HOMEZ, GNPAT, IER2, ANKRD16, PGAP2, ITGA3, REEP3, CHAC1,
UBE2F, CFAP53, RHOT1, NKRF, MICU1, IRF3, RWDD2B, ZNF554, MRPL37, TMEM33, SFXN5, PHPT1, IER3, PPP3R1, SPATA17, CDC34, MIS12, CHD4, NEDD8-MDP1, DXO, PLPP6, MCM9, WDR47, ZNF367, TOB2,
UBE2J2, ZNF142, SELENOS, LCOR, ZC3H7B, HCFC1, STK4, MLXIP, TBC1D2, PIGK, ABCC10, UBXN1, ESR2, ARHGAP24, EMC6, DOCK5, TATDN3, TMEM70, RPL35A, PLA1A, SNX33, ANO6, RNF34, TLCD2, GON7,
ATP6V1H, FAM50B, NBAS, CTCF, CDC25A, RNASEK, GLT8D2, CAB39, WRAP53, CYB5D2, PRR7, NUP93, SPIB, DERL3, CDKN2AIP, CPLANE1, C12orf57, GAR1, PTPRA, PIMREG, RNF32, WARS1, DNMT3B, INHBE, CNST,
SLC24A1, DDX39A, BAG3, C18orf21, TRDN, GDE1, P4HTM, SEC22B, CHPF2, ADO, MCCC2, INSR, POC1B, APOLD1, ACTN3, LHPP, ZNF223, WBP4, TAX1BP3, LARGE1, TRBV14, EXOC4, NCAPH, TSLIG3C, POT1,
FLCN, QTRT1, AMT, UBE2B, AGBL5, EFNA5, BTBD10, APOO, GPRASP3, ZNF462, ALDH7A1, MEA1, ELAVL3, RMI1, GPATCH4, TBC1D19, CENPX, S100A3, MRPL24, HDAC1, TXLNG, DESI2, SRCIN1, FBXL8, NBPF3,
RABGGTA, MRPL58, PLEKHJ1, TRIM7, PITPNM1, IGF2BP3, SSU72, KPNA4, LMAN2, IMMT, LMNB2, ZBTB26, NR1H2, SUZ12, ACTR10, BABAM1, MRPL13, FOXN2, HIBCH, COX7A2L, MADD, MRPL36, EEF1A1, RPAP1, SULT6B1,
OR10H5, TGFBRAP1, COG1, TSG101, HSF2BP, OGFOD2, VPS45, BIVM-ERCC5, RPL37A, STK17A, KMT5B, RAD9B, HIF1AN, CNDP2, RBM39, EIF5A, RECQL5, ITCH, NUP37, FTH1, FLT3LG, FBXL6, ST7, PFDN2, POGK,
DMPK, ANKRD23, SOS1, CALCRL, SERINC5, RPL36, TBCE, RRM2, CCDC33, TRIM26, TXN, TSPAN17, ZWINT, BLTP2, WDTC1, PDXDC1, MEIOC, ENO1, KIF2A, SLC37A3, PHACTR4, CD22, DRC7, HNRNPH1, COIL,
MAP4K3, C7orf25, PXYLP1, ARHGAP1, ERCC8, ZNF354B, NPHP1, ANKRA2, ZFP28, ZNF551, PMPCB, STIP1, RCOR2, XPNPEP3, GSTZ1, TIMM22, MAP3K11, FAM131A, SNX16, RBM26, RXRB, ZBTB11, PFDN4, ECI1, GTF2A2,
ADHFE1, RNASEH2A, DUT, COPS5, RNASE11, KIAA0825, VPS28, MUCL1, ITGAE, ATF7-NPFF, KDM6A, POLR2B, PPP1R3E, NUS1, MKNK2, PLPBP, ZNF516, STAM2, RNF185, SLC31A1, MUC19, DDX51, RTN4, ALMS1, SSBP2,
METAP2, ACBD5, PIGA, CBLN3, SLC22A4, TSGA13, PRMT7, ASAP1, MTO1, MST1, WDR11, BEST1, UBR4, AMZ2, ZNF354A, H2AC6, MBTPS2, ENGASE, AP2M1, WAPL, IRF2, RPS14, CITED1, FAAP24, IFT20,
RNF145, ZDHHC16, TRIM35, ATP1A4, METTL15, TMED10, EAPP, SPAG8, RAB30, NDUFC2-KCTD14, TBC1D12, ACER3, STX18, CHD1, C5orf63, ACAD9, PIGW, UBR5, PAGR1, TTC21A, CDC45, BTRC, UBFD1, THEM6, GMFB,
ERCC6L2, MBNL1, MMUT, SAMD11, TOMM70, DDX31, NUDT17, ISG15, ETV3, PPCDC, RIPOR2, MRPL3, CYP51A1, SLC25A26, GNB1L, PKP3, PYGO2, SHB, ZSWIM6, CNIH3, GOLPH3, PAPOLA, PBX1, NUF2, DHRS11,
GFM1, WDR1, SSRP1, PPFIA3, CCDC121, ATP6V1G2-DDX39B, MAPK7, TBCEL, RTN3, PDE10A, HDAC5, VPS37C, APOE, DDIT4, SPATS2, LZIC, DCK, SDHAF3, SAMD12, TMEM126B, GCDH, THAP10, STARD3NL, RBL1, AGL,
AXL, CAD, HSPH1, PRPF39, CEP350, RPL26, PAXBP1, CFAP119, WDR46, DTYMK, CDIP1, ZNF772, CWF19L1, CNOT12, C1QTNF6, UBE2G2, MBD1, DYNC1H1, TRAPPC2L, ZBTB7B, TFDP1, TNFRSF1A, CTDSP1, DRG2, NEK1,
UBA3, CRYZ, ELP4, DNAJC7, C11orf24, TNFAIP3, MCEE, C11orf91, AJM1, KHSRP, PRPF6, R3HCC1, AGAP3, TBC1D16, THAP11, UGT3A1, OIP5, NEU3, MECR, PCSK9, MINDY1, DPF1, KPNA5, SAMD4B, PRPF38A,
APRT, PHF1, RLF, NAP1L1, PRPF18, ZBTB8B, RPS11, GART, PLK1, RAB5B, CEP104, SPAG1, NCBP2AS2, LRRC74B, RABGEF1, AHR, ZDHHC5, KLF16, JKAMP, EED, MFSD11, MTMR4, DPH6, HNRNPUL1, POLDIP2,
LTV1, SDR42E1, FZR1, FOXO6, CLCN3, MCRS1, SSC4D, ZNF580, TSLIG3B, RMP64, SMAD5, LAMA3, TAF1C, DPH2, TNFAIP8, PKN3, HIPK2, CATSPER4, POLR3A, LRRTM3, ARF4, ATP5MF, USO1, LCK, FAM161A,
ZBTB12, RAP1B, TRAPPC2, EXD2, TRIM41, NUDT18, KBTBD6, CUL2, DHX35, BIRC5, CCDC80, ZNF34, PFDN6, MTG2, NAA20, ASB8, PRPF8, ANP32B, DHRS7B, SCRN2, NDUFAB1, MGAT2, GPS2, NDUFS7, SRI,
KREMEN2, MCOLN1, PGCKA1, ST7L, STAU1, FHIP2B, NEMF, WSB2, FJX1, TRAPPC1, SFI1, ZNF24, SLC25A14, TRMT5, RPS6KA5, UBA1, TTI1, TAOK1, UBC, EMC7, TRIM47, APC, IAH1, SUMO3, TGOLN2,
APPBP2, B4GALT7, XYLB, PSME3IP1, REXO5, SP4, ZFYVE27, ACSF3, ZNF512B, TBCC, YIPF1, CFAP68, PUS3, MFSD12, PIGBOS1, VPS11, XRCC1, CCZ1B, TSC2, RGL1, UQCC1, MARCHF8, ACTL6A, CNOT6, AMDHD1,
ARPC4, RELT, COX15, ZNF107, CBX1, PHLDB2, LRRC61, GCSAM, INTS6, DHTKD1, UQCRC1, AP1AR, NMT2, GTF3C3, GSK3A, UQCC5, EOLA1, TRMT13, TIMM23, SYDE1, ING5, CHD8, CPD, EEF1AKMT4, NSUN2,
WASHC4, CYB561D1, BTAF1, MAF1, BBIP1, RABL3, RPL13A, ORC5, ARHGAP30, ASF1B, STT3B, SRP14, GPATCH2L, CLPX, EWSR1, NDUFA13, SIK2, SRRM3, ZNF174, KIF6, STRN4, GPHN, ACD, TM9SF1, BRD4,
ZDHHC2, ORAI3, KDM4A, TSLIG2, RC3H2, MAP1LC3B, FBXO22, CCDC137, EIF3B, JAGN1, ADAP1, NDUFAF7, SLC15A3, ACO2, ITGB5, FIGNL1, KAT8, SNAPIN, SPG7, SIRAL2, SLC12A2, TSNAX-DISC1, REXO1, FIS1, DUSP5,
VTI1B, GRN, PTP4A2, PPCS, DDIT3, CMTM3, FBXW7, DUSP28, ZKSCAN3, AEBP2, BTD, DGCR6L, MAK16, TOR1B, RPS27, CLDN6, CCDC30, CCDC78, ABCD2, XAB2, ANXA4, RAB5IF, SEC24A, NDUFAF6, LIAS,
CCNH, SPRED3, FAM13A, AFF4, DOT1L, CNTD1, HSPBP1, ANKRD1, USP21, WDR53, MTHFD2, CASP7, IRF2BPL, PIH1D2, OAS2, SLC25A36, ERVK3-1, CAPZB, CAVIN1, TRIM44, ABHD17B, SMIM29, SLC38A1, CREBRF, CLPP,
DPF2, PARD6A, ZNF512, PAXX, NFATC2IP, CHIC2, VPS13C, GINS1, BCL2L2, MRFAP1L1, KRT7, TOPBP1, RPL36A-HNRNPH2, MED23, TMEM11, DVL2, COTL1, RAB4B, RADIL, RSRC1, EXOC6B, RAB27A, RP9, SRRM5, NFKBIL1,
C11orf71, RPL24, RNF38, SHLD1, ULK2, BAHCC1, OVCA2, TCTN1, LARP4B, SUPT4H1, EOLA2, PHF8, MSANTD3, RBM28, BOLA3, ZNF460, TSPYL1, GATC, TBC1D10B, TCIM, ZNF573, HGS, SH3BP5L, CHML, ANAPC13,
MRPL55, GSTCD, CCNI, SMAD7, FMR1, TMEM175, PC, ZBTB1, ANKH, AMER1, MICOS13, UBE2L3, ALDH3A1, CHRNB1, ARHGEF7, ASIC1, MATCAP2, AK6, RBM15, DLL3, GRK5, PDPR, PPIE, BLOC1S5-TXNDC5, C6orf62,
SPINT2, COQ8A, IL13RA1, OGFOD3, MRPS2, TRMT44, TRAJ7, CDKL3, CRK, VHL, RNF126, ADPRS, HSPA9, LAMTOR1, ANKDD1A, HEBP2, MFN1, VPS26B, ZNHIT2, C6orf89, GTF3C4, ZNF140, TEX14, TBC1D15, MAFG,
CHST11, PABPC1, IQCH, MRTO4, ASAH2B, IRAK1, NMUR1, SELENOF, SIK3, ZFP90, PRPSAP1, IFRD1, SEM1, CCER2, RNF130, STX2, CTSD, PPP1R12C, CCDC191, CXCL16, HSCB, LDHA, ZNF567, HPF1, ABCC12,
NDRG4, SRFBP1, GNG2, FAM219B, ZMYND15, MRPL42, ADAT1, UBXN7, TMEM134, ZNF75D, NSFL1C, PCM1, TACC1, ZFAND4, MTF1, CFAP221, ARMC7, RBM6, TEX10, EID3, FAM120A, PDIK1L, SURF6, EDRF1, INTS1,
DNAJC3, KAT2A, PIK3R3, IPO4, MAN2A2, RAB24, ADAM22, DCAF16, CTC1, SLC48A1, PLOD2, ACBD4, HSD11B1L, PLEC, DCUN1D5, MRPL57, BORCS7, GTF2F2, PARK7, TEAD2, BRD10, TMEM168, PM20D2, UGT2B7, ORMDL2,
SLC25A5, TMEM87A, RFXANK, TGFB2, YBX1, DRAP1, PRIM1, SRRM2, HEXIM1, STYX, SLBP, RASA1, MED10, ERV3-1, GOSR1, ERAL1, NIP7, METTL25B, LRRC8A, SLC35B1, CYB5R5, RPL7A, NLGN2, UBE3C, STXBP4,
ASXL2, MALSU1, EHD2, COG5, ORMDL3, PFDN1, EHMT1, HAUS4, RNF26, ATP8B2, MED8, ZNF655, RPS6, PATL2, ATP6V1C1, POLR1G, YTHDF2, VKORC1, PAK4, IQANK1, MPST, TMED2, SURF4, LACTB, CRYZL1,
CYRIB, CHMP1B, MPG, PRDX5, DDX24, AP2B1, GDF9, WWOX, FBXL19, MPC2, XPOT, SCN1B, RNF10, FDXR, PIGS, TPM3, ZNF26, NSMCE2, IK, STX16, DISP3, IL23R, NELFB, RPE, ZKSCAN1,
PPID, VPS35, ATP6V1E1, PHAF1, PRORP, DHRS13, CFAP70, ACSM3, MRPS5, TARBP2, SLX4, PRR4, KLF6, DET1, DBF4B, PSMD6, PCGF5, TMEM44, GORASP1, CBLB, RSPH14, UTP15, CNBP, BCKDHA, XPO4,
TJP1, AFMID, AP1G2, IFT172, RAPGEF1, TMEM120B, RNF25, RBM33, HSPA14, MANEAL, ZNF346, SRP19, CFAP144, WDR44, FBXO32, RBM41, ZNF563, SGPL1, PPFIBP2, PTMA, STXBP5, LRGUK, TXNL4B, CDON, CEBPB,
CNNM4, GSE1, CMTR2, C19orf48P, UBE2F-SCLY, NCBP2, JMJD4, THBD, SLC27A4, SF3A3, FN3KRP, MINDY3, MMP24OS, ANG, WNT7B, ATP6V0B, TSEN15, FTSJ3, ZBTB39, ZNF181, COPB2, SLC71A3P, JADE1, URGCP, RPL23A,
CKS1B, EIF3F, NDUFA12, LONP2, COX5B, SNIP1, ATF6B, PLPP1, LY6K, TMX4, AP1M1, ZNF184, MIEF1, PEX7, PHKA1, CACNA1F, CNOT2, EDN1, FBXO17, BIRC6, ZNF235, RAB11FIP3, GIPC1, NHLRC3, LANCL2,
H2AC4, ZNF200, CYB5A, WDR25, KIF9, ZNF552, RNASE4, IGSF9, AP5Z1, RALGAPB, TRUB2, ATOH1, CLHC1, TIGD1, GLI4, STK32C, GLB1, DEF6, PIKFYVE, ACTR1B, TBC1D14, WDR5B, LRRC27, ATP13A4, ENSA,
SENP3, ZNF585B, MINK1, ZNF652, DCAKD, GPR155, PPA2, YTHDC1, PATZ1, SRR, WDR73, CEP44, BUB1B, TIMM9, PSEN1, MRPL54, CAMSAP2, CCDC124, TMEM14C, SPAST, U2AF1L4, ABRAXAS2, SMG1, SMAD2, DIS3,
CRNKL1, RMND5A, ANKRD42, ZNF564, TGFBR2, SLC5A5, EPC2, INTS12, NAA38, YBEY, FAM161B, ZC3HC1, TPX2, ALG10B, TBC1D20, CDC5L, ACAT1, CYB5D1, ARGLU1, PPP1R14B, ZNF766, FIGN, TRIM11, SERTAD3, CLTC,
ZFP36L2, RRP1B, TNK2, DCLRE1A, BICRA, PACS1, CCSAP, FSAF1, SLC2A13, SH2D5, C12orf60, ARID1A, TMEM177, ANKZF1, IL23A, SLC9B1, SLC12A6, PYURF, UBN1, PEMT, DDX21, KLLN, GLDC, USP20, SEMA4C,
C19orf25, TSPAN4, ABCE1, SBDS, DRC4, TNFAIP2, CBX3, THAP4, NTMT1, NDUFV2, SAT1, KIN, GRPEL2, GID4, IQSEC1, C16orf46, CNTRL, RITA1, TSNAX, ILF2, NME7, DYNLT2B, S100A13, TFRC, OAT,
EIF2AK3, KIAA1586, TRMT1L, ZNF286A, HROB, SF3B4, MMP15, SRP68, GORAB, AKR1B1, EXOC5, ELP1, GGCX, HINT3, VCF2, DUS4L, BIRC7, THSD4, SNX11, UNC13D, CSTF2, SARNP, ART5, ATG4B, SPIRE2,
TNFRSF11A, KAT7, KCTD16, PHIP, VEGFA, SRSF5, PPOX, GPR19, GSTA4, ISCA1, DPY19L3, GGNBP2, WDR24, TTBK2, TP53RK, LRRC41, TMEM129, PABIR1, CLDND1, INSIG2, SLC25A19, IFT122, ZNF135, CHMP3, DNAAF1,
SRD5A1, RNF213, METAP1, FNDC3A, HNRNPDL, TUBGCP3, KCNN3, SPEF2, STX17, N4BP2, CCHCR1, WDR59, PRKD3, KNTC1, NDUFAF4, PDHA1, KLC4, ZSCAN30, CCDC107, PANK3, XRRA1, BLOC1S3, MTTP, DHX16, EEF1AKMT2,
ZCCHC8, MRPL12, WDR62, GARNL3, POFUT4, ZNF780B, ZNF821, ANKS3, PRKDC, AQP1, VDAC3, AAMP, SEC11C, LSM14A, TMIGD2, ZNF428, NT5C, TRAPPC14, CDK5RAP2, CCDC148, GLE1, ENAH, HMGB1, RNF220, LRRC14,
EEF1D, UBALD2, SETD2, ARL16, PFKFB3, ELMOD3, CDH24, ATAD1, ZPR1, SPNS1, DNM1L, NUBPL, GFI1B, SCIMP, PELP1, ZNF222, PTPN21, UFD1, DNAJC28, WDR83, GPHRB, CREB3, USP47, MDP1, C11orf98,
KIAA0513, BOD1L1, CCDC171, TDRD3, FARSA, MDH2, ATP5PD, MRPL44, NDUFS3, NPTN, C4orf46, ASTL, POR, SOD2, FAM120C, RIPK2, TUBB3, UBE2T, TTI2, STAU2, DEFB1, PRDM15, THOC1, B3GALT6, ZNF605,
EFTUD2, HAT1, SLC25A16, AGFG2, DCBLD2, TP53BP2, STK16, MRGBP, XPC, COX6A1, XXYLT1, DNAJB1, VSIR, MYOCD, PSMC5, GEMIN2, COQ10B, THRAP3, TUT1, TMEM123, ZBTB40, SLC29A3, VMA12, ZNF207, KLHL26,
TSHZ1, FBXW5, MT2A, PRUNE1, RND2, COQ5, ZSCAN5A, PKNOX1, NDEL1, NR2C2, COX19, NCOR1, DMAC2, ST3GAL1, MAPK1IP1L, JMJD8, DELE1, SRRM1, SIPA1L3, POLR2I, RGS9, TSSK3, TIMM44, KMT2B, BUD23,
POLG, C5orf22, PJA2, TACC2, ECT2, HDAC6, ARHGAP44, NKAPD1, RFX1, GARRE1, TAF4, CENPO, SYNGAP1, RND1, STARD5, ILRUN, TOP2A, BLM, UHMK1, EXOSC1, ATG13, NRP2, ERP44, ATP1A1, PDCD4,
GPR132, NAB1, NUP58, ZNF324B, PRR11, TMX3, SMC5, ELAPOR1, CHURC1-FNTB, GGA3, XPA, CTSL, PGS1, CC2D1B, TAF3, TMEM126A, PPP3CC, HINFP, ADPRHL1, CYSRT1, PTK6, ZNF789, TFAM, ATXN2L, PKD1L2,
CDK2AP1, SOCS2, NDUFAF5, PLEKHB2, ZSCAN16, LETMD1, RPS9, IKZF5, C2orf92, CDH12, PSMA7, UPF3B, ZNHIT1, LTBP4, RANGAP1, SP1, EAF1, KDM4D, RCAN1, RAB1B, CCDC38, EXD1, PAK1IP1, VPS37A, SCAND1,
ZNF627, ZNF511-PRAP1, AKR7A2, ZNF418, SLC22A23, E2F3, GSK3B, MAN2A1, MTMR8, ALYREF, TRIM33, DCLRE1C, FKBP7, HNRNPH2, RPS6KA4, UBB, COQ9, SEC22A, MXI1, EIF2S1, PPP1R12B, ESCO1, TLR6, RTRAF, PDE6B,
MAP3K13, MBD3L1, KDM1B, SLC4A2, TSEN34, ZNF398, PSMC3, MBTPS1, SS18, PAPOLG, RPUSD2, CCDC28A, SRXN1, PIGT, INTS3, SF3B6, ELP6, ATP6AP2, EPRS1, KAT5, DNPEP, RPRD1B, CCDC82, ANKRD13B, RFC1,
RAB3D, IGFBP3, MSRB1, WDR70, CUL4A, DNM2, ZNF48, HSPD1, FAM186B, SCRIB, RPS20, XPO7, ZNF227, PRELID3A, ZNF248, VAX2, SACK1D, EIF2AK1, INO80C, OSCP1, CAMK2N1, USP14, TTC32, DTWD2, DNM1,
UPF2, SPSB2, PSMB7, ASPH, HAGHL, KLHL5, NUDT9, NEK11, TRIM25, CEP290, FOXL1, PCED1A, ZNF597, C2CD4A, AP1S1, ALKBH7, MED30, NOL7, RIDA, ST13, PLAGL2, CD2BP2, B3GALNT2, SIDT2, ZNF669,
ZBTB6, NUP88, EPS15, FKBP2, GBA2, CENPW, IFT81, MYH9, UBA2, KPNA6, NUBP1, TFE3, PRR5, CHCHD5, MYDGF, SEMA4B, LSM2, FAM76B, PTGES2, HNRNPUL2-BSCL2, SGCE, USP49, UBP1, CTIF, CHCHD3,
NQO1, UBE2D1, CHTOP, PCGF6, RPUSD1, C1R, TXNL4A, EIF4EBP2, BAZ2A, UTP14A, MAVS, ZNF195, EIF2S2, TTLL13, H2AC20, MRPL16, FBXO45, IFT70A, ZNF587, DHX8, GNL2, GET1, CDK11B, NDC80, ARPC5L,
SYNRG, YPEL5, ZHX2, UPP1, ZBED6, ZC3HAV1L, FAM156A, ARL14EP, ATG9A, MEX3A, HSPB1, RNPS1, IDH1, BDP1, RECQL, MTMR11, TYW1, ZBTB38, ANKRD9, RPL35, IER5L, ZC2HC1A, EXPH5, IFTAP, GTF2I,
PRKRIP1, CLSPN, ABR, EDEM3, TIA1, THAP3, RANBP3, KSR1, MAX, GPX8, HSPA4, CREB3L4, RPS6KB1, PHLDA1, LHB, FAM174C, C5orf58, APOBEC3H, YTHDC2, POMK, VPS33B, CCDC106, RPS2, CEP63, BORCS7-ASMT,
KXD1, WARS2, PSAT1, VPS26C, PEF1, SLC43A1, KLHDC9, CACFD1, PRMT6, AP1S2, METTL14, TBC1D8, CLASRP, LMBRD1, ZNF814, ZNF791, LEMD2, PPP1R35, CDCA8, LOC112694756, LEO1, DHX34, ZPBP, RMC1, QARS1,
ELMOD2, UBE2K, TLN1, MSTO1, HOXB3, TMEM167B, THBS3, ANKS6, SRF, FOSB, ZNF414, ANGEL1, CSTF3, KPNA3, PLOD3, ZNF470, UBE2V1, TAF6L, RNF169, PI4KB, TSEN2, WDR55, TESPA1, NUDC, ZNF589,
STMN1, HOXB6, ZNF454, ZNF613, HDAC10, UBE2D3, IL6, TRIP11, SLC7A6, ARID5A, FBXO31, RPS18, IFIT5, SNAP25, MOGS, ZW10, ATP2C1, OTUB1, SCAF11, CUL5, CNOT3, OTUD6B, SLC25A23, TBPL1, BTBD9,
THNSL1, NME6, RPL6, ZKSCAN8, ZDHHC6, HECTD4, PPTC7, NXF1, WASL, VCPIP1, CPEB3, WDR54, PWP1, SOCS5, CUL9, LRP2BP, NUDCD1, SLC25A38, PCNT, NDUFA3, SHC1, EIF1AY, SOWAHC, GFM2, TWF1,
NAGLU, UFM1, RALGDS, ANKHD1, IL12RB1, CEP295, ZNF557, DYNLT2, HECTD3, DNTTIP1, KRT80, PPP2R5B, MTPN, DCAF12, BAK1, MITF, ALAD, AKAP8L, MTMR12, RNF157, ZC3H14, RAD54L, CHCHD2, PDAP1, SNRPD3,
TWSG1, COL9A2, DZANK1, WDR43, PIGG, CCNK, HNRNPD, ADAM23, FRRS1, NDUFS2, RNASEH1, DENND6B, SMARCA5, CATSPERG, USP38, PIK3R4, BFAR, DPY30, RGS14, HSF1, EXOC8, DEPTOR, SKIC2, SKP2, FLII,
WASF1, QTGAL, MAZ, PPFIA1, SKIC8, SCFD1, SLC33A2, GTPBP2, RIOX1, HTRA2, RWDD4, GPD1L, PRKRA, KATNIP, OSBPL7, ORC3, ATP8A1, ANKRD27, CAGE1, SH3BP4, CHD2, KIF18B, ZC4H2, COA4, LCMT2,
FBXO15, CEP55, ZNF850, MRM3, SLC4A5, RNF41, RAD51B, AVPI1, RNF43, MRPS22, SLC50A1, FSIP1, MTNAP1, RFT1, CNIH4, CD274, GID8, TANK, PRKAA1, SMARCD2, ANAPC7, AQR, TNKS, RPL10, HEXD,
OSGEPL1, CCDC9, TOX4, DDX1, IDH3A, ZFX, WIPI2, AVL9, SEPHS1, HDAC3, ATP5IF1, COXFA4, SPINT1, H3-3A, DHX30, AIM2, ARVCF, HPS6, CEP97, IGF1R, VARS2, NCOA5, MPRIP, EPM2AIP1, TJAP1,
MOSPD1, DZIP3, ALDH4A1, NPIPB2, RNASEH2C, RAB14, PPP4R1, VSIG10, ANXA13, BET1, ZNF75A, CYREN, STAG2, HMGB2, ACOT13, WDR38, ARRDC3, TERF2, SNAP47, CCT2, FANCD2, JOSD2, TRAPPC9, GRAMD1B, TCEANC,
VPS50, THUMPD2, VIM, CDC7, RAD51, POP5, LRRC59, RNF8, MYG1, ZNF175, SPRING, EEF1G, GPCPD1, CEP19, GALM, ACTB, TMUB1, FUNDC1, ZNF493, PON2, JAK3, TPD52L2, TMED5, HMGCS1, ANTXR1,
TM9SF4, WDR93, ARK2C, UNC93B1, FGFR2, TTLL11, CHMP5, HMG20A, FOXO4, ZFAND2A, TMEM243, ZSWIM5, TEAD4, FKBP15, NDUFAF1, GADD45B, INPPL1, CDC73, CENPU, KIF22, G3BP2, FN3K, ZNF211, IKZF2, TOMM5,
DOCK8, MYCBP, CELF1, MICB, CCDC47, NANS, CCP110, MTHFD2L, ZFP2, PLK2, GPT2, SCP2, RIC8B, FOXJ1, CACNA1G, STAT1, CDK19, HTD2, TRMT1, RAB3C, MNDA, MNT, PSMC4, CCNG1, ASB7,
CNOT8, MRTFA, HELQ, NUBP2, VAPB, SERPINH1, TPM1, TBL1XR1, RPL13, TAF5, SOCS3, MCRIP1, ARMC1, MORC2, AIDA, ZNF446, CCDC159, MED9, RERE, FBXL3, LAMTOR4, RPS26, CTDSPL2, FAM204A, LRP12,
CCL22, BCLAF1, DLG1, MOAP1, TXNDC17, FANCM, UBE2R2, HES1, PCYT1A, CYTH3, USP16, PRDM10, E2F4, HSPA1B, ZNF133, RNF7, TMEM254, BICD2, SSBP1, DNAJC12, GPC1, MZT2B, ZNF317, NUP160, RLIG1,
SKAP2, TNS3, FOXO3, ZNF691, WBP2NL, DNAJC8, CFAP95, VEZF1, EDF1, HYCC2, CARM1, ZUP1, MLLT6, DMTF1, RPL39L, PRPF38B, THAP5, HSPA1A, HYCC1, C6orf136, CDKAL1, TOB1, SRSF10, FAM81A, NAMPT,
OTX1, HEXA, USP34, R3HDM1, PBX2, REEP6, VDAC1, CPSF1, SCYGR1, DDX42, NFXL1, HEYL, ZNF586, ARL4A, CPT1A, PPWD1, ECHDC2, AMD1, LYST, RPL7, LSM10, EHMT2, PWWP2A, TFDP2, SPCS1,
SAXO1, SF3A1, ITFG1, HOXC6, CFAP298-TCP10L, DNAAF3, MKX, LRR1, SYPL1, TNFAIP1, ARAP1, BTF3, YJU2, WDR90, TMEM190, CCDC15, CITED2, FRS2, CHM, PPHLN1, TIMM50, C8orf82, SLC35B4, SACM1L, ATL2,
OPHN1, ISL2, ANP32A, PMEPA1, CEP112, CIAO2B, ZNF678, ZFP3, DTD1, KLHL18, FLAD1, HIKESHI, UTS2B, RHBDF1, AP1G1, ZNF771, ZNF706, UBL5, SYT5, FAM199X, SYS1, WWP1, TMEM219, NPAS2, EIF3J,
MAGED1, PPIL2, IL5, TMEM116, MELK, CASTOR3P, KDM4C, RRAS2, DAGLA, BLOC1S4, PGAM1, TET1, ABCC3, ATP13A2, ZNF444, ZNF646, ZNF585A, ZBTB43, CCDC85A, TLE4, PAIP2B, CKAP2L, C1D, NUDCD3, CFAP36,
CDK6, GLG1, RNF111, PVR, STOML1, ZNF277, SNF8, FAM227B, WDR81, BPHL, KIF20A, ZNF776, CBLL1, TMEM150A, NFX1, ZNF502, CREM, MAU2, APOBEC3C, CHPF, SDCCAG8, SENP7, SLC38A7, RBBP9, ENDOV,
CREBZF, RELL1, PIP5KL1, ITPRIPL2, ATXN1L, DAXX, HCST, RPLP0, AK9, LTBP1, ERCC3, TMEM234, UBL3, IGSF3, WBP1L, B4GALNT4, TECPR1, FBXO4, MESD, MEGF9, H2BC4, GANAB, NCAPG2, SLC9A9, COPG2,
PEX26, KAZALD1, RSPH3, INTS9, RAD54B, UCHL5, FAM117B, TDP2, AKIRIN1, LIG3, TBC1D31, MRPL34, LYPD5, DYNLRB1, KIAA1191, DND1, SRCAP, USP5, PSMC3IP, ZNF721, NRXN2, CFAP298, QSOX1, TLN2, RRS1,
MRPS28, OSBPL9, ZNF528, ITPRIP, FIG4, KRT8, KCTD17, PDIA6, IGFL4, ZNF587B, RPRD1A, MED20, ZNF524, LY6E, SIAE, DAAM1, ITM2A, RECQL4, DNAH2, SP2, DNAJA3, EIF4G1, PDXP, RCN3, MDS2,
ECD, ZNF707, ETV6, GAK, MEX3B, ABCB10, ZNF155, JPT2, CARMIL2, RPP38, DCAF10, ZNF420, DIP2A, AANAT, PASK, ABCC2, TSNARE1, TAF6, TMTC2, H2AC21, RPS19, IPPK, WRAP73, RPL36AL, CCDC117,
HMX3, ZNF649, NCOA3, EHD1, SGO2, POLD1, ANKRD18A, ST3GAL2, DNAJB4, ATIC, ETFB, CCDC85C, TRUB1, TUBD1, MAIP1, ZNF593, SLC35F6, XPO1, EMC10, SAFB, CRELD1, TCF7, RBM38, TAF8, MCF2L2,
RBBP7, PUSL1, BLOC1S5, NDUFB8, SLC41A3, ZPBP2, MRPL53, H2BC15, RB1, NPC2, PCCA, EEA1, SHARPIN, NOL10, PLCXD1, PAK2, KCNH4, TRAPPC11, NOCT, DPP7, SMIM20, PKMYT1, FLI1, ARMC8, SLC25A6,
PPP1R13L, SEC11A, RC3H1, MSMO1, ZBTB20, ZGRF1, LRRC57, SH2D3A, MARF1, ERI2, TMEM63A, EFCAB12, SPSB3, DNAJC17, RPS25, ZCCHC17, CEP135, MAFA, GTPBP3, MYB, ARPC2, LZTR1, BCAT1, DPYSL5, CCND3,
MRPL19, RAB29, SCAND3, FBXO42, PLXDC1, SLC35F5, ZNF697, RBM48, PSMA6, MORN4, VPS53, BCAR3, SCO1, SMIM10L1, TAP1, KANSL1, ZDHHC3, PANK4, ERGIC3, LRWD1, LPGAT1, ZNF343, FYCO1, TXLNA, PSMB5,
MRPS16, PIGL, HIVEP1, ABCF2, PRPF4, DOCK9, CEP152, WHR1, PLRG1, EIF4EBP1, TBP, IFT38, GAPVD1, PFAS, UTP11, DYNLT4, RTCA, HDAC7, ARL6IP5, SRPK2, CENPL, TTLL1, SLC11A1, SELENOO, SLC9A8,
YWHAZ, ERBB2, CISD1, CBX4, ERF, IGF2BP1, MCM10, RBM22, PA2G4, TMEM218, AXDND1, PGP, PNKP, ZNF510, NAA16, ORC1, ODAD3, BRAT1, SHANK2, MAP9, C1orf52, SGSM3, ZNF316, NSMCE3, NRP1,
RAD52, FAM234A, CEP85, RNF170, MMADHC, ASB5, RSU1, CNPPD1, CFAP58, ZNF318, ADAM17, TMTC3, PICK1, NR3C2, ATP2B4, ZNF419, EXOC7, JUNB, IFI35, TTC8, ALDH6A1, TCF24, DNASE1, KTI12, PAFAH2,
TCEA2, EMG1, TMEM230, SRRT, NIPSNAP2, FKBP14, ZNF584, ZNF260, TFAP2A, BBS9, MEMO1, TCF4, KBTBD7, TWNK, MYLIP, CHST12, AAGAB, SREK1, WWP2, BCL2, WBP11, SLC39A9, ARID3B, TSSK6, RNF6,
ZSWIM8, MAD2L2, ALDH1A2, ABLIM1, RHOT2, PKM, POLR2J, ZNF354C, TM7SF2, PRRC2A, ERC1, HIRA, TAF1, NOP2, COP1, RPL19, NFE2L2, ZNF581, ASPM, DDX10, PLEK, RCBTB1, SOX6, CENATAC, ARID4A,
PRRC2C, SELENOW, CPSF3, WSB1, TSTD2, EFCAB13, INO80B-WBP1, SUMF1, CTR9, ERLEC1, NTAQ1, NCKAP1, CCDC34, APBB3, STPG2, SAE1, LYRM4, TDRD7, TNFSF4, CILK1, ABTB3, STAMBP, ZCCHC4, FMC1, POLR2L,
ARAF, YIPF3, TMEM42, ANKRD13A, POGLUT2, P2RX6, VCF1, ATRN, CDC40, ZNF623, ST6GALNAC6, INAFM1, ZNF74, ZNF274, FAM193B, PSMD2, UBALD1, MROH1, MYO1C, ALOXE3, SDHAF1, LRP10, MTRF1L, SLC35A4, TSNAXIP1,
THYN1, ZNF407, MARCHF7, TUBE1, DGUOK, FBXO46, EPHB4, TRIM68, MEIS1, SF1, DNAJB11, EIF2B4, FBL, TTC21B, PNRC1, C2orf76, SCRN3, FRAT2, PFKFB2, CCDC138, POLL, TPI1, TAS2R14, ANKHD1-EIF4EBP3, ZNF808,
LRRC37B, RPL22, PSMG4, JAG1, TMEM50A, RSL1D1, ARFGAP2, FKBP1B, OXNAD1, SPATA4, ASB13, UBTD1, NLRP6, LCORL, ABCF1, BDH2, LMO3, ORC6, TRIM16, NCKAP1L, IRF9, ASB9, SREBF2, STAM, PRRG2,
PSMD7, OTUD4, ALG14, NHERF2, PCLAF, SETD1A, EME2, CRIPT, THBS4, SLC37A1, DENND4C, POLR2C, C1orf35, ABCD4, SPTBN4, MOCS3, WDPCP, PSMB6, KLHL8, DMXL1, ZNF7, GPAT4, SLC35A2, CACNB4, TM2D2,
WHAMM, IKBIP, SIKE1, VPS37D, CYP24A1, KIF20B, PPP3CB, THAP8, CFDP1, KLHL12, CDC6, RPRD2, BPNT1, MARK3, RNF216, PCTP, HYOU1, AUTS2, SLC41A2, DNASE1L3, EIF5B, CARD8, NDUFB1, ICE1, RBMX,
METTL13, CYP2R1, GUSB, LRRCC1, SRSF6, WDR89, UQCC4, TMBIM6, EIF2B5, SNRPD2, PTRH1, RPL37, DGCR8, ARCN1, NUFIP2, ALG5, PBX3, ANAPC10, RNF181, TRA2B, ZFP62, BAG1, PLEKHA1, MYBPC2, ZNF101,
SCNM1, TOMM20, TMEM187, EMC9, ZNF598, KMO, ARID2, RPLP1, POLR1E, ZBTB32, S100A1, LMF2, DIPK2A, LEMD1, HNRNPAB, CAAP1, PHKA2, PEX13, TMSB4X, ENTPD5, EIF4A1, AUNIP, WDR4, FLOT1, HEATR6,
TMEM222, HERC1, ARHGAP22, EIF4A2, LCA5, CYCS, CHCT1, CCDC88A, KNOP1, CFB, GSTP1, TOR1AIP1, NEIL1, FAM76A, TM2D3, USP40, PIF1, CLP1, RSL24D1, NR4A3, RPGR, HNF4A, RAD17, CTDSP2, SPOPL,
APC2, UBE3B, UXT, ANKRD52, LMBRD2, XRCC2, DUSP4, VPS8, PRKAG1, USF3, FKBP4, C8orf44, SUGCT, DNAJB5, NTN4, AQP6, LSM11, CALCOCO1, TPR, PMF1, USP4, BTK, PEPD, DTX1, MARK4,
SPHK1, ATG7, ZNF239, INPP5B, GTF2H1, SART3, MYORG, ZNF621, STAP2, IFT56, BRWD3, ELF1, NTPCR, SSR2, G2E3, ATP6AP1, POP7, CFAP263, ABCC5, TRAPPC3, EPHA2, NAT10, MTMR9, CENPN, PDE4B,
MGLL, LAMTOR2, MISFA, RPL22L1, SPAG5, DHX33, CA13, PARD3, PHF23, AARS1, TYW3, TADA3, MIF, OSBP, CCT7, CAMTA1, POLR2A, SNAI1, ELOB, OSBPL11, TMEM183A, TXN2, TTC16, SYAP1, SLC49A4,
ZC3H10, SFR1, ID2, VMAC, SPACA5, MRPL39, FUBP1, NAPG, TSFM, BCL9, GORASP2, CDC50A, RCL1, MCUR1, USP6NL, UNK, KDM5B, SYT1, POLR2K, SETD4, DCAF1, TRPM7, RAB6A, C2orf69, OTX2,
CIAO3, SEC24C, NPHP3, FBXW8, NEDD1, SLC38A2, SF3B2, TMED9, TREX1, ZNF547, DYNLL1, TIGD7, G6PC3, CAPG, KBTBD4, POLR3C, BBS1, ZNF875, NCOA6, NOL12, DLX4, ENDOG, ITGA2B, GFOD2, TBCD,
CCDC18, MAGOH, UQCR11, CRAMP1, C19orf53, NUP133, MEIOSIN, ZNF596, MRPS26, YARS1, DCAF4L2, CRY2, ERC2, ANAPC15, ZBTB4, ATRIP, THG1L, CPNE1, ECE2, FANK1, AGPAT5, PPIB, UBE2E3, ZC3H13, GOLGA1
